Organism: Homo sapiens
Source: miEAA, miRTarBase mature

microRNAs (30):
- hsa-miR-548h-3p
- hsa-miR-6754-3p
- hsa-miR-548d-3p
- hsa-miR-4723-3p
- hsa-miR-548aa
- hsa-miR-548bb-3p
- hsa-miR-4659a-3p
- hsa-miR-497-3p
- hsa-miR-627-3p
- hsa-miR-548ap-3p
- hsa-miR-548z
- hsa-miR-6769b-3p
- hsa-miR-6837-3p
- hsa-miR-3613-3p
- hsa-miR-6845-3p
- hsa-miR-4694-3p
- hsa-miR-548t-3p
- hsa-miR-3183
- hsa-miR-548ac
- hsa-miR-4659b-3p
- hsa-miR-4764-5p
- hsa-miR-6875-3p
- hsa-miR-4279
- hsa-miR-6794-3p
- hsa-miR-4698
- hsa-miR-7111-3p
- hsa-miR-8064
- hsa-miR-412-3p
- hsa-miR-483-3p
- hsa-miR-140-3p

microRNA set: ZNF518B
